Organism: Mus musculus
Source: miEAA, miRPathDB GO Biological process mature

microRNAs (1):
mmu-miR-16-5p

microRNA set: mechanosensory behavior
